Organism: Bos taurus
Source: Gene Ontology annotations
Aspect: biological process
Evidence codes: IEA electronic annotation

Genes annotated directly (1):
- PPP1R21 (protein phosphatase 1 regulatory subunit 21): involved in, IEA

Further genes annotated to more specific terms (2):
ZFP36 DHX36

GO term: regulation of intracellular mRNA localization
Any process that modulates the frequency, rate or extent of intracellular mRNA localization.
Identifier: GO:1904580
Synonyms: regulation of establishment and maintenance of intracellular RNA localization; regulation of intracellular mRNA localisation; regulation of mRNA localization, intracellular
Parent terms: is a regulation of localization
Regulates: regulates intracellular mRNA localization
Child terms with annotated genes: positive regulation of intracellular mRNA localization (2)
